GO term: gene conversion
Species: Homo sapiens
Database: Gene Ontology annotations
Description: A DNA recombination process that results in the unidirectional transfer of genetic material from a donor sequence to a highly homologous acceptor. The resulting acceptor sequence is identical to that of the donor.
Identifier: GO:0035822
Parent terms: is a homologous recombination
Child terms with annotated genes: meiotic gene conversion (3)
Aspect: biological process
Evidence codes: NAS non-traceable author statement

Genes annotated directly (1):
- NUCKS1 (nuclear casein kinase and cyclin dependent kinase substrate 1): involved in, NAS PMID:26323318

Further genes annotated to more specific terms (3):
- PRDM9 (PR/SET domain 9)
- RNF212 (ring finger protein 212)
- TEX11 (testis expressed 11)
